Organism: Macaca mulatta
Source: Gene Ontology annotations
Aspect: biological process
Evidence codes: IBA biological aspect of ancestor

Genes annotated directly (2):
- SIVA1 (SIVA1 apoptosis inducing factor): involved in, IBA
- FAS: involved in, IBA

GO term: activation-induced cell death of T cells
A T cell apoptotic process that occurs towards the end of the expansion phase following the initial activation of mature T cells by antigen and is triggered by T cell receptor stimulation and signals transmitted via various surface-expressed members of the TNF receptor family such as Fas ligand, Fas, and TNF and the p55 and p75 TNF receptors.
Identifier: GO:0006924
Synonyms: activation-induced cell death of T lymphocytes; activation-induced cell death of T-cells; activation-induced cell death of T-lymphocytes
Parent terms: is a T cell apoptotic process; part of T cell homeostasis
